Gene set: negative regulation of angiogenesis (GO:0016525)
Species: Danio rerio
Database: FishEnrichr library GO Biological Process 2018
Set type: genes annotated to a Gene Ontology biological process

Genes (13):
- arhgap18 (Rho GTPase activating protein 18)
- cdh5 (cadherin 5)
- dlk2 (delta like non-canonical Notch ligand 2)
- ism1 (isthmin 1)
- ntn1a (netrin 1a)
- per2 (period circadian clock 2)
- ptena (phosphatase and tensin homolog A)
- ptenb (phosphatase and tensin homolog B)
- s1pr1 (sphingosine-1-phosphate receptor 1)
- sars1 (seryl-tRNA synthetase 1)
- tp53 (tumor protein p53)
- unc5b (unc-5 netrin receptor B)
- yjefn3 (YjeF N-terminal domain containing 3)
